microRNA set: Chd7
Species: Mus musculus
Database: miEAA, miRTarBase mature

microRNAs (5):
- mmu-miR-297a-5p
- mmu-miR-181a-5p
- mmu-miR-30e-5p
- mmu-miR-340-5p
- mmu-let-7b-5p
